microRNA set: regulation of viral process
Species: Homo sapiens
Database: miEAA, miRPathDB GO Biological process mature

microRNAs (16):
- hsa-let-7b-5p
- hsa-miR-1-3p
- hsa-miR-133b
- hsa-miR-139-5p
- hsa-miR-146a-5p
- hsa-miR-149-5p
- hsa-miR-15a-5p
- hsa-miR-16-1-3p
- hsa-miR-181a-5p
- hsa-miR-203a-3p
- hsa-miR-26a-5p
- hsa-miR-34a-5p
- hsa-miR-422a
- hsa-miR-615-3p
- hsa-miR-877-5p
- hsa-miR-9-5p
